Gene set: PACLITAXEL DISPOSITION IN EPITHELIAL OVARIAN CANCER
Species: Homo sapiens
Database: Enrichr library GWAS Catalog 2025
Set type: genes mapped to variants associated with a trait
Resource: https://www.ebi.ac.uk/gwas

Genes (44):
ABCA10, ABLIM1, ADGRL2, ARGLU1, BCHE, CAMK2G, CCDC85A, CDA, CNTNAP5, DIO2, GATA3, GLRA3, GRM7, HS3ST4, IRF2BPL, IRS2, JCAD, KCTD1, LRRC74A, MAF, MATN1, MBP, MEX3B, MTPAP, MYO16,
NALF1, NINJ2, NRXN3, OXR1, PINK1, PKN2, PMF1, PMF1-BGLAP, PTN, PTPRU, RNASE4, SDHC, SLC25A44, TMC3, TSN, VRK2, WNK1, WWOX, ZBBX
